Factor: Hey1 (hairy/enhancer-of-split related with YRPW motif 1)
Organism: Mus musculus
Source: ChIP-Atlas target genes
Method: ChIP-seq peaks within 1 kb of the transcription start site, averaged over public experiments; at most 1,000 genes are listed

Genes ranked by mean peak score (149):
- Bglap2 (bone gamma-carboxyglutamate protein 2)
- Ddhd2 (DDHD domain containing 2)
- Mbd3 (methyl-CpG binding domain protein 3)
- Hoxd11 (homeobox D11)
- Hey1 (hairy/enhancer-of-split related with YRPW motif 1)
- Trim28 (tripartite motif-containing 28)
- Asmt (acetylserotonin O-methyltransferase)
- Tlk1 (tousled-like kinase 1)
- Spns2 (SPNS lysolipid transporter 2, sphingosine-1-phosphate)
- Lrrc8b (leucine rich repeat containing 8 family, member B)
- Tspan11 (tetraspanin 11)
- Ywhah (tyrosine 3-monooxygenase/tryptophan 5-monooxygenase activation protein, eta polypeptide)
- Ndrg1 (N-myc downstream regulated gene 1)
- Fam241a (family with sequence similarity 241, member A)
- Cbfb (core binding factor beta)
- Pm20d2 (peptidase M20 domain containing 2)
- Rgmb (repulsive guidance molecule family member B)
- Atf7 (activating transcription factor 7)
- Dcaf5 (DDB1 and CUL4 associated factor 5)
- Hes1 (hes family bHLH transcription factor 1)
- Cyp1b1 (cytochrome P450, family 1, subfamily b, polypeptide 1)
- Pdzrn4 (PDZ domain containing RING finger 4)
- Nampt (nicotinamide phosphoribosyltransferase)
- Rasgrp3 (RAS, guanyl releasing protein 3)
- Ebf3 (early B cell factor 3)
- Zfp672 (zinc finger protein 672)
- Rprml (reprimo-like)
- Maff (Maf bZIP transcription factor F)
- Kcnn4 (potassium intermediate/small conductance calcium-activated channel, subfamily N, member 4)
- Sema3c (sema domain, immunoglobulin domain (Ig), short basic domain, secreted, (semaphorin) 3C)
- Chst15 (carbohydrate sulfotransferase 15)
- Smarcd3 (SWI/SNF related BAF chromatin remodeling complex subunit D3)
- Myo10 (myosin X)
- Mapk6 (mitogen-activated protein kinase 6)
- Atxn1 (ataxin 1)
- Smad1 (SMAD family member 1)
- Mknk1 (MAP kinase-interacting serine/threonine kinase 1)
- Ankrd10 (ankyrin repeat domain 10)
- Dusp2 (dual specificity phosphatase 2)
- Gse1 (genetic suppressor element 1, coiled-coil protein)
- Ptpn13 (protein tyrosine phosphatase, non-receptor type 13)
- Ppp4r1 (protein phosphatase 4, regulatory subunit 1)
- Tars3 (threonyl-tRNA synthetase 3)
- Cmpk2 (cytidine/uridine monophosphate kinase 2)
- Bhlhe40 (basic helix-loop-helix family, member e40)
- Bcl6 (B cell leukemia/lymphoma 6)
- Selenot (selenoprotein T)
- Gng12 (guanine nucleotide binding protein (G protein), gamma 12)
- Fzd8 (frizzled class receptor 8)
- Tada1 (transcriptional adaptor 1)
- Mast2 (microtubule associated serine/threonine kinase 2)
- Tmem131l (transmembrane 131 like)
- Raph1 (Ras association (RalGDS/AF-6) and pleckstrin homology domains 1)
- Tmem65 (transmembrane protein 65)
- Luzp1 (leucine zipper protein 1)
- Krtap1-5 (keratin associated protein 1-5)
- Htra1 (HtrA serine peptidase 1)
- Fign (fidgetin)
- Hmgb1 (high mobility group box 1)
- Tmem210 (transmembrane protein 210)
- Mafa (MAF bZIP transcription factor A)
- Il6ra (interleukin 6 receptor, alpha)
- Bnip3 (BCL2/adenovirus E1B interacting protein 3)
- Utp14b (UTP14B small subunit processome component)
- Irs1 (insulin receptor substrate 1)
- Acsl3 (acyl-CoA synthetase long-chain family member 3)
- Tmem123 (transmembrane protein 123)
- Nt5c2 (5'-nucleotidase, cytosolic II)
- Usp12 (ubiquitin specific peptidase 12)
- Rev1 (REV1, DNA directed polymerase)
- Slc24a3 (solute carrier family 24 (sodium/potassium/calcium exchanger), member 3)
- Heg1 (heart development protein with EGF-like domains 1)
- Tmem150a (transmembrane protein 150A)
- Zfp74 (zinc finger protein 74)
- Otud1 (OTU domain containing 1)
- Kcnq3 (potassium voltage-gated channel, subfamily Q, member 3)
- Bcar3 (breast cancer anti-estrogen resistance 3)
- Snx14 (sorting nexin 14)
- Rras2 (RAS oncogene related 2)
- Noct (nocturnin)
- Mycbp2 (MYC binding protein 2, E3 ubiquitin protein ligase)
- Adcy9 (adenylate cyclase 9)
- Kif26b (kinesin family member 26B)
- Pknox1 (Pbx/knotted 1 homeobox)
- Ifnz (interferon zeta)
- Tent4b (terminal nucleotidyltransferase 4B)
- Alyref2 (Aly/REF export factor 2)
- Tle1 (transducin-like enhancer of split 1)
- Sil1 (SIL1 nucleotide exchange factor)
- Eid1 (EP300 interacting inhibitor of differentiation 1)
- Pgp (phosphoglycolate phosphatase)
- Nfix (nuclear factor I/X)
- Tgfb2 (transforming growth factor, beta 2)
- D16Ertd472e (DNA segment, Chr 16, ERATO Doi 472, expressed)
- B4galt1 (UDP-Gal:betaGlcNAc beta 1,4- galactosyltransferase, polypeptide 1)
- Sav1 (salvador family WW domain containing 1)
- Efna3 (ephrin A3)
- Hoxa10 (homeobox A10)
- Runx1t1 (RUNX1 translocation partner 1)
- Parp8 (poly (ADP-ribose) polymerase family, member 8)
- Mios (meiosis regulator for oocyte development)
- Kdm7a (lysine (K)-specific demethylase 7A)
- Hoxd8 (homeobox D8)
- Syde2 (synapse defective 1, Rho GTPase, homolog 2 (C. elegans))
- Nr4a3 (nuclear receptor subfamily 4, group A, member 3)
- Enc1 (ectodermal-neural cortex 1)
- Rnpepl1 (arginyl aminopeptidase (aminopeptidase B)-like 1)
- Prcc (papillary renal cell carcinoma (translocation-associated))
- Klf13 (Kruppel-like transcription factor 13)
- Adamtsl3 (ADAMTS-like 3)
- Marveld1 (MARVEL (membrane-associating) domain containing 1)
- Rock2 (Rho-associated coiled-coil containing protein kinase 2)
- Lipt2 (lipoyl(octanoyl) transferase 2 (putative))
- C1qtnf3 (C1q and tumor necrosis factor related protein 3)
- Cd24a (CD24a antigen)
- Ptp4a3 (protein tyrosine phosphatase 4a3)
- Nrep (neuronal regeneration related protein)
- Ciart (circadian associated repressor of transcription)
- Slc41a2 (solute carrier family 41, member 2)
- Rcor2 (REST corepressor 2)
- Pde7a (phosphodiesterase 7A)
- Tmbim1 (transmembrane BAX inhibitor motif containing 1)
- Shb (src homology 2 domain-containing transforming protein B)
- Mdga1 (MAM domain containing glycosylphosphatidylinositol anchor 1)
- Klhl2 (kelch-like 2, Mayven)
- Arhgap39 (Rho GTPase activating protein 39)
- Npepps (aminopeptidase puromycin sensitive)
- Zfp469 (zinc finger protein 469)
- Lmo7 (LIM domain only 7)
- Plcl2 (phospholipase C-like 2)
- Cavin3 (caveolae associated 3)
- Nexn (nexilin)
- Ablim1 (actin-binding LIM protein 1)
- Xkr4 (XK related 4)
- Ext1 (exostosin glycosyltransferase 1)
- Pakap (paralemmin A kinase anchor protein)
- Klf9 (Kruppel-like transcription factor 9)
- Klhl21 (kelch-like 21)
- Gclm (glutamate-cysteine ligase, modifier subunit)
- Numa1 (nuclear mitotic apparatus protein 1)
- Ftdc2 (ferritin domain containing 2)
- Mas1 (MAS1 proto-oncogene, G protein-coupled receptor)
- Flt3 (FMS-like tyrosine kinase 3)
- Snrnp35 (small nuclear ribonucleoprotein 35 (U11/U12))
- Fam3c (FAM3 metabolism regulating signaling molecule C)
- Ell2 (elongation factor for RNA polymerase II 2)
- Prrx2 (paired related homeobox 2)
- Acan (aggrecan)
- Il6 (interleukin 6)
